# TBR1 (T-box brain transcription factor 1)

Organism: Homo sapiens
Source: ChEA3 tissue library, retina
Content: genes co-expressed with the factor in samples of this tissue

Co-expressed genes (300):
RGS6, RBFOX1, CACNG2, ASCL4, TMEM74B, TMEM145, KCNC1, KCNT1, ATP2B3, MYT1L, C4orf50, TMEM163, ATP6V1G2, CD8A, KIF5A, OTUD7A, PPP1R1C, GPR12, ZBTB7C, TUNAR, DGCR5, SYT2, PRMT8, PPP2R2C, SCN4B,
PHF24, KCNA2, NEFM, PHACTR3, SCRT1, SLC24A3, AKAIN1, CHRNA6, VWC2, TENM2, KCNC2, GSG1L, SYN3, NEFL, GRIN2C, SAMD14, CNTNAP5, NEUROD2, OPN4, PPT2, ADAM22, WIPF3, SYN1, SPTSSB, RBFOX3,
SNX27, PKLR, SLC17A6, ZMAT4, SRCIN1, UNC13A, RIIAD1, SCRT2, ARHGAP44, HS3ST2, VAMP1, SLC6A17, NRN1, LANCL3, APBA1, HS6ST3, SCN8A, GLRA2, KIF3C, PCP4L1, BEAN1, DAB1, TTC9B, SV2C, SV2A,
SYT3, CTXN2, VSNL1, GNG4, RIMS4, KCNAB3, DSCAM, KANK4, MARCHF11, KCNQ3, TTBK1, GPR149, RP11-586D19.1, CKMT1A, OR2L13, CLEC2L, SULT4A1, RAB37, GRIN1, CTTNBP2, SYN2, DLGAP1, UNC79, MRGPRX1, RAB6B,
CPLX1, JPH4, KCNK4, STX1B, ADCY8, SPMIP6, KRT16P2, ARHGDIG, RAB9B, GRM4, KCNJ9, IL1RAPL2, KCNN2, LGI3, GALNTL6, B3GAT1, TTC39A, OR7E47P, ADCY5, TAGLN3, TMEM151B, PRR36, F7, SYT5, NMNAT2,
HAPLN4, SYT13, NOVA1, CALN1, KIF25, FAXC, RAB3C, TBX21, CHRNB2, STK32A, NEFH, SEZ6, SCN1B, RFPL1, KCNJ3, IGLON5, SOX5, NTM, SPTBN4, ABCC8, LRFN1, PTH1R, RP11-822E23.6, CHGB, KLHDC9,
PCDHA7, VMA22, SLC8A3, CABP1, ACKR1, HS3ST1, GLT1D1, ST8SIA3, RUNX1T1, CDHR2, RAB15, AC000041.10, CHD5, SUSD4, LGALS8, ARHGAP32, FBXO41, MAPK8IP2, RP11-554D14.4, ANKRD30BP3, GSTM5, YWHAH, LASP1NB, SCN1A, C3orf70,
RESP18, FNDC9, SCN2B, KCNK9, GNG3, CEND1, SLITRK3, MRPL42P2, GABBR1, CHGA, RAP1GAP, USP17L17, CHRNA2, DPP6, RASGRP2, GRID1, NTRK3, RP11-43F13.1, SPTB, NPM2, SLC35F1, GABBR2, CLCN6, AGTR2, GPR85,
ANKRD24, DISP2, KLC1, BMERB1, PALM3, PRKCB, PER2, NUDT10, CNTNAP2, HECW1, CLIP3, GABRG2, GALNT9, EPB41L3, RXRG, CEP126, AP3B2, EPB41L1, HSPA12A, CXCL13, CAMK2N2, CX3CL1, MAP7D2, TRPM2, HIPK4,
EPN3, ADARB2, NUDT3, GAPDHP36, RIMKLA, SNAP91, DRD5, SLC6A19, KCNS2, TP53AIP1, PLCB1, PPFIA4, PVALB, PLEKHA6, RP11-34H11.6, NLGN3, PABPC1L2B, CD247, EPHB1, SNCG, ADAP1, ST8SIA1, ZDHHC19, CACNA1C, MYADML2,
SPMIP7, RP11-12A20.6, RAB11FIP4, DNM1, TUBGCP5, ADD2, AMER3, CPLX2, RGS7, GRID2, CACNB1, ATL1, POU4F1, GPR153, CSMD2, SSTR3, SATL1, INPP5J, UST, ACHE, CAMK2N1, DLGAP3, MRGPRE, KMT2A, CRTC1,
RUNDC3A, NCOR1P3, VIPR1, CACNA1I, LGI2, CACNG3, SIAH3, CABP2, MYOM2, FAM27D1, RP11-157L3.6, ESRRG, CHST8, TMEM179, TMEM150C, MAST1, BSN, FAM27E3, TFAP2B, NRXN2, INSYN1, R3HDM2, LSAMP, KCNH8, UNC5A
